Organism: Schizosaccharomyces pombe
Source: PomBase single-locus phenotype annotations

Genes whose perturbation gives this phenotype (2):
- ace2 (DNA-binding transcription factor Ace2): ace2delta (deletion, microscopy) PMID:15194814
- agn1 (cell wall glucan endo-1,3-alpha-glucosidase Agn1): agn1delta (deletion, microscopy) PMID:15689498; agn1delta (deletion, microscopy) PMID:15194814

Phenotype: decreased cell septum edging catabolic process
A cellular process phenotype observed in the vegetative growth phase of the life cycle in which the dissolution of the cell septum edging material is decreased.
Identifier: FYPO:0004270
Synonyms: decreased cell septum edging catabolic process during vegetative growth; decreased cell septum edging hydrolysis; reduced cell septum edging catabolic process
Parent terms: is a abnormal cell septum edging catabolic process
